GO term: DNA replication, synthesis of primer
Species: Caenorhabditis elegans
Database: Gene Ontology annotations
Description: The synthesis of a short nucleotide polymer using one strand of unwound DNA as a template. The product is usually a RNA molecule between 4-15 nucleotides long that provides a free 3'-OH that can be extended by DNA-directed DNA polymerases. In certain conditions, for example in response to DNA damage, some primases synthesize a DNA primer.
Identifier: GO:0006269
Parent terms: is a RNA biosynthetic process; part of DNA-templated DNA replication
Aspect: biological process
Evidence codes: IBA biological aspect of ancestor; IEA electronic annotation

Genes annotated directly (4):
- pri-1 (DNA primase small subunit): involved in, IEA; IBA
- pri-2 (DNA primase large subunit): involved in, IEA; IBA
- T24C4.5 (DNA primase): involved in, IEA; IBA
- twnk-1 (SF4 helicase domain-containing protein): involved in, IEA
